IRAK1 (interleukin 1 receptor associated kinase 1)
Homo sapiens, KEA3, mentha library

Content: binding partners from mentha

Interacting proteins (123):
AIFM1, AKT1, ATP1A1, ATP5F1B, BAG2, BAG3, BCL10, BTK, BTRC, CALU, CAMKK2, CAV1, CCDC47, CCDC8, CCT2, CCT3, CCT4, CCT5, CCT6A, CCT7, CCT8, CDC37, CDH1, CEP104, CHUK,
CLN3, COQ8A, CUL1, CUL3, DNAJA1, DNAJA2, DNAJA3, EEF2, EGFR, EMD, FBXW11, H3-4, HNRNPF, HSCB, HSP90AA1, HSPA4, HSPA8, HSPB1, IKBKB, IKBKG, IL1R1, IL1RAP, IL33R, IMMT, IQSEC1,
IRAK1, IRAK1BP1, IRAK2, IRAK3, IRAK4, IRF4, IRF7, ITGAM, LMNA, MAGED1, MAP3K3, MAP3K7, MAPK14, MAPK6, MMS19, MYC, MYD88, NLRP12, NXF1, PELI1, PELI2, PELI3, PINK1, PJA1, PPP2CA,
PPP3CB, PRKCD, PRKCZ, RCAN1, RCN1, RHOT1, RIPK4, RNF31, SARM1, SASH1, SEC16A, SIGIRR, SLC25A10, SLC25A13, SLC2A1, SLC7A5, SNRNP200, SQSTM1, SSX2IP, ST13, STAT1, STAT3, STIL, STING1, STIP1,
STUB1, TAB1, TAB2, TARDBP, TCP1, TIFA, TIMM50, TIRAP, TLR2, TLR4, TLR9, TNFAIP3, TNFRSF13B, TOLLIP, TOMM70, TRAF4, TRAF6, TRIM32, UBC, UNC93B1, VASP, XPO1, YTHDC2
